Organism: Drosophila melanogaster
Source: Gene Ontology annotations
Aspect: biological process
Evidence codes: IMP mutant phenotype

Genes annotated directly (1):
- InR (Insulin-like receptor): involved in, IMP PMID:19822665

GO term: positive regulation of fat cell proliferation
Any process that activates or increases the rate or extent of fat cell proliferation.
Identifier: GO:0070346
Synonyms: positive regulation of adipocyte proliferation; positive regulation of adipose cell proliferation; up regulation of fat cell proliferation; up-regulation of fat cell proliferation; upregulation of fat cell proliferation
Parent terms: is a positive regulation of cell population proliferation; is a regulation of fat cell proliferation
Regulates: positively regulates fat cell proliferation
